Organism: Mus musculus
Source: MSigDB 2026.2.Mm, GO biological process

Members (13):
AI182371 C3 Cfb Cfd Cfh Cfhr4 Cfi Cfp Cr2 Hc Masp1 Susd4 Vsig4

Set: GOBP_COMPLEMENT_ACTIVATION_ALTERNATIVE_PATHWAY
complement activation, alternative pathway
Exact source: GO:0006957
